Organism: Homo sapiens
Source: miEAA, NPInter precursor

microRNAs (2):
hsa-mir-148a, hsa-mir-148b

microRNA set: NONHSAG016927
